# negative regulation of nucleocytoplasmic transport

Organism: Homo sapiens
Source: Harmonizome dataset GO Biological Process Annotations 2025
Set type: biological process
Association: gene-biological process associations from curated gene annotations
Measurement: association by literature curation

Any process that stops, prevents, or reduces the frequency, rate or extent of the directed movement of substances between the cytoplasm and the nucleus. (Gene Ontology, GO_0046823)

Genes (19):
- MDFIC (MyoD family inhibitor domain containing)
- DDX39A (DExD-box helicase 39A)
- PARK7 (Parkinsonism associated deglycase)
- RAB23 (RAB23, member RAS oncogene family)
- CABP1 (calcium binding protein 1)
- APOD (apolipoprotein D)
- FAM76B (family with sequence similarity 76 member B)
- CHORDC1 (cysteine and histidine rich domain containing 1)
- SUMO1 (small ubiquitin like modifier 1)
- NFKBIA (NFKB inhibitor alpha)
- NUP153 (nucleoporin 153)
- BARD1 (BRCA1 associated RING domain 1)
- RANGAP1 (Ran GTPase activating protein 1)
- SIRT6 (sirtuin 6)
- YWHAB (tyrosine 3-monooxygenase/tryptophan 5-monooxygenase activation protein beta)
- SP100 (SP100 nuclear body protein)
- TPR (translocated promoter region, nuclear basket protein)
- UFM1 (ubiquitin fold modifier 1)
- SUFU (SUFU negative regulator of hedgehog signaling)

Link: http://amigo.geneontology.org/amigo/term/GO:0046823
